# thanatophoric dysplasia

Organism: Drosophila melanogaster
Source: Alliance of Genome Resources disease annotations
Evidence codes: IEA electronic annotation

An osteochondrodysplasia that results in short arms and legs with excess folds of skin.

Associated genes (3):
- btl (breathless): marker via orthology, IEA based on FGFR3 (Hsa) | implicated via orthology, IEA based on FGFR3 (Hsa), Fgfr3 (Mmu)
- htl (heartless): marker via orthology, IEA based on FGFR3 (Hsa) | implicated via orthology, IEA based on FGFR3 (Hsa), Fgfr3 (Mmu)
- trol (terribly reduced optic lobes): implicated via orthology, IEA based on Hspg2 (Mmu)

Identifier: DOID:13481
Synonyms: Thanatophoric Dwarfism; Thanatophoric Dwarfisms; thanatophoric dysplasias; thanatophoric short stature
Parent terms: is a osteochondrodysplasia; is a achondroplasia; is a Infant, Newborn, Diseases; is a Congenital Limb Deformities
